Organism: Homo sapiens
Source: Harmonizome dataset DISEASES Text-mining Gene-Disease Association Evidence Scores
Set type: disease
Association: gene-disease associations from automated text-mining of biomedical literature
Measurement: association by text-mining

Genes (427):
TGFB1, FN1, SMAD2, AQP2, REN, SMAD3, CCN2, SMAD7, CDH1, EDA, AQP3, AHR, BMP7, CHRM3, TBX18, ACE, CCL2, KLK3, PLEKHF1, PAX2, TSHZ3, S100A4, SPP1, LIPK, ZNF135,
MPV17L, SERPINE1, B2M, AGTR2, SAMD7, STING1, UPK3A, FBXL20, PCNA, AGTR1, SMURF2, AGT, AQP1, EGFL6, MMP2, SERPINB3, PTER, TIMP1, WNT9B, MKKS, AVP, LCN2, GZF1, TINAG, KNG1,
HMOX1, DNTT, ALB, HOXB7, PTGS2, CNPY3, DNAH8, UPK1B, TBXAS1, ILK, ACD, KL, CASP3, KLHL27, SLC12A3, ZCCHC14, WNT7B, HNF1B, CRP, GNRH1, BAX, NPPA, MYOCD, ICAM1, NOS3,
RPS26P6, ACP3, LHX1, USF2, SALL2, NPPC, MMP9, SLC12A1, UPK2, FERMT2, UPK1A, SCAND3, GAL3ST1, ADRA1A, MRC2, SERPINH1, HSPA4L, CYP1A1, CPA6, NPR3, TNF, STAT3, EYA1, SELL, DAP,
BMP4, HSPA4, CST3, KLF5, HCN3, KCNJ1, SOD2, MPV17, LZTS2, ALPG, ALPP, ALPL, SMAD4, KRT7, DCN, BDKRB1, DECR1, PHB1, FARSA, APBB1, SGK1, GGCX, FUT8, CRIM1, NIBAN1,
GAPDH, UTS2B, TP53, JUN, CAT, LEF1, TGFBR1, NOX4, LPAR4, KAT8, THBS1, PTGER1, HPGD, PLG, DLG1, NOCT, ATP6AP2, CEBPB, LY96, NOTCH1, ADM, HBEGF, MEA1, RAMP2, SHH,
GRHL3, MUC20, TRPS1, ENO2, G6PC3, SLC3A1, AS3MT, CCL7, THY1, SLCO6A1, AKT1, LIG3, SLC22A8, WNT11, PCLAF, CXCL16, MAPK8, ID2, TIMP3, TIMP2, EIF2AK3, GLI3, CD68, TOMM34, AZIN1,
NSD1, PPARG, SIX2, FGF7, EPHB3, SLC9A1, CCR1, AGTRAP, SEC23A, SHC4, KRT20, PDGFD, LYZ, REXO2, CLU, KAT6B, TALDO1, SLC7A9, SLC14A2, NPTXR, CYS1, WNT8B, IRX2-DT, JAG1, CNDP2,
IGF1, NLRP3, ELP4, TRADD, HTR3B, ST7, LEFTY1, PDGFC, STX3, CNOT8, SYP, CDC5L, CCR2, NOS2, APRT, NOL9, IL18, RGCC, NFE2, PDE1C, TRPC6, WTIP, APLNR, PRKN, TLR4,
PTGES, ROR2, ARHGEF12, MET, GJA4, PTGER2, NES, KCNIP4, CTDSP2, BEST3, APOL1, CPN1, ACVR1C, BGN, CARD17P, CA2, LRIG2, COL4A5, SLC26A4, SUCLG2, PDE1A, PDGFB, CYREN, AVPR2, VCAM1,
CYP1B1, MCM8, EDN1, SIX1, DACT3, KCP, ROBO2, RPS26, CASK, LTBP4, MAP2K3, MIR21, HIF1A, PTH, FZD3, CHGA, PTGER3, TRPM5, SKP2, CISD2, CD2AP, CNOT2, PTPRC, ADAM19, CD79A,
F3, AFP, UNK, ROCK1P1, ACTG1, LAMA5, FOXC1, TCF21, FOS, COL1A2, PCBD1, PEX6, CCL5, XCR1, STK10, FAM131C, RNF43, CSF1R, EGFR, SLC5A4, ACKR5, LRRC38, MME, FRZB, VAMP8,
ROCK1, UNC93B1, ADGRL4, SIGIRR, BMP6, VASH1, CD44, BST1, CD4, TNFSF12, HDAC9, MYOF, PPT1, CHRD, IL17RA, CDKN1B, SIRT1, HIRA, CYP4B1, NAGS, PHLDA1, CDH6, IGF2BP3, WWTR1, PLA2G4A,
BHLHE41, HIVEP3, TCEA1, EPHA4, HOXA13, GFRA1, STX4, IFNA21, SLC34A1, AMD1, SKP1, COL4A3, IFNA17, PLOD2, FGF19, DPAGT1, FOXF1, POU2AF1, CD1C, MRPL58, EPHA7, PRRC2A, UST, HPSE2, FOXN1,
TMEM51, TNFSF15, CD3E, NR3C1, FDX1, AP1M2, RAMP3, NEK8, FBLN2, CAPNS1, SMURF1, SYVN1, JAM3, NCAM1, TFCP2, ELF3, ADORA2A, LUM, P2RY6, MRC1, MAP9, CLEC10A, IGLV3-9, ACTB, PPARGC1B,
PAX5, EN1, AP2M1, OGFR, PPAN, CCL13, CHGB, SCG5, ARNT, PDGFRB, RBFOX1, TYROBP, VKORC1, PDXP, SOX9, S100G, PTGFR, OSMR, LGMN, SIX5, GJD2, CXCL1, CCR7, AP3B1, FST,
PSAP, P2RX4, HOXD13, SERPINB8, DVL2, P2RX7, CYCS, FZD1, SMUG1, LPAR2, CCL21, TCF12, DES, RPIA, ZBTB48, TRPV6, PIDD1, DLL1, PGR, KEAP1, PPL, CNN1, DCXR, HSPA1B, CLCA4,
RAMP1, SLC22A6

Set: urinary tract obstruction
